tRNA (cytidine(32)-2'-O-ribose)-methyltransferase activity
Escherichia coli K-12, Gene Ontology annotations

Catalysis of the reaction: cytidine(32) in tRNA + S-adenosyl-L-methionine = 2'-O-methylcytidine(32) in tRNA + S-adenosyl-L-homocysteine + H+.

Identifier: GO:0106339
Synonyms: tRNA (cytidine 32-2'-O)-methyltransferase activity; tRNA (cytidine(32)-2'-O)-methyltransferase activity
Parent terms: is a tRNA (cytidine) methyltransferase activity
Aspect: molecular function
Evidence codes: EXP inferred from experiment; IEA electronic annotation

Genes annotated directly (1):
- trmJ (tRNA Cm32/Um32 methyltransferase): enables, EXP PMID:16848900; EXP PMID:24951554; EXP PMID:26202969; IEA
